Set: Human astrovirus 5 nonstructural protein
Species: Homo sapiens
Database: Enrichr library Virus-Host PPI P-HIPSTer 2020
Set type: human proteins that interact, or are predicted to interact, with a virus or viral protein
Resource: http://phipster.org/

Genes (21):
APP, AR, ATM, BRCA1, ESR1, GRB2, NR3C1, NR4A1, PPARG, RARA, SFN, SRC, STAT1, STAT3, VHL, YWHAB, YWHAE, YWHAG, YWHAH, YWHAQ, YWHAZ
